Set: Inner mucus layer
Species: Homo sapiens
Database: Enrichr library Jensen COMPARTMENTS
Set type: proteins located in a subcellular compartment
Resource: http://compartments.jensenlab.org/

Genes (25):
- MUC12 (mucin 12, cell surface associated)
- TLR5 (toll like receptor 5)
- ARHGAP17 (Rho GTPase activating protein 17)
- AGR2 (anterior gradient 2, protein disulphide isomerase family member)
- ITGAE (integrin subunit alpha E)
- MUC17 (mucin 17, cell surface associated)
- REG3G (regenerating family member 3 gamma)
- NLRP6 (NLR family pyrin domain containing 6)
- SLC9A3 (solute carrier family 9 member A3)
- PIGR (polymeric immunoglobulin receptor)
- CHST4 (carbohydrate sulfotransferase 4)
- DUOX1 (dual oxidase 1)
- MUC5AC (mucin 5AC, oligomeric mucus/gel-forming)
- CD79A (CD79a molecule)
- ADSL (adenylosuccinate lyase)
- ZG16 (zymogen granule protein 16)
- FCGBP (Fc gamma binding protein)
- TNFAIP3 (TNF alpha induced protein 3)
- GALNT3 (polypeptide N-acetylgalactosaminyltransferase 3)
- TFF3 (trefoil factor 3)
- MUC2 (mucin 2, oligomeric mucus/gel-forming)
- MYD88 (MYD88 innate immune signal transduction adaptor)
- REG3A (regenerating family member 3 alpha)
- CLCA1 (chloride channel accessory 1)
- IL10 (interleukin 10)
